Organism: Bos taurus
Source: Gene Ontology annotations
Aspect: biological process
Evidence codes: IEA electronic annotation

Genes annotated directly (1):
- UNG (uracil DNA glycosylase): involved in, IEA

GO term: base-excision repair, AP site formation via deaminated base removal
A base-excision repair, AP site formation process occurring via excision of a deaminated base.
Identifier: GO:0097510
Parent terms: is a base-excision repair, AP site formation
